# suppression of viral release by host

Organism: Sus scrofa
Source: Gene Ontology annotations
Aspect: biological process
Evidence codes: IBA biological aspect of ancestor; IEA electronic annotation

A process in which a host organism stops, prevents or reduces the frequency, rate or extent of the release of a virus with which it is infected, from its cells.

Genes annotated directly (1):
- PML (PML nuclear body scaffold): involved in, IBA; IEA

Genes annotated directly: involved in, IEA (13):
- MARCHF2 (membrane associated ring-CH-type finger 2)
- MID2 (midline 2)
- TRIM11 (tripartite motif containing 11)
- TRIM13 (tripartite motif containing 13)
- TRIM15 (tripartite motif containing 15)
- TRIM17 (tripartite motif containing 17)
- TRIM21 (tripartite motif containing 21)
- TRIM25 (tripartite motif containing 25)
- TRIM26 (tripartite motif containing 26)
- TRIM28 (tripartite motif containing 28)
- TRIM32 (tripartite motif containing 32)
- TRIM35 (tripartite motif containing 35)
- TRIM8 (tripartite motif containing 8)

Identifier: GO:0044790
Synonyms: down regulation of release of virus from host; down regulation of viral exit; down regulation of viral release; down regulation of viral release from host cell; down regulation of viral shedding; down-regulation of release of virus from host
Parent terms: is a defense response to virus
